Set: PMC3470785-NIHMS377161-supplement-3.pdf-177-STK32C STK32C
Species: Homo sapiens
Database: Enrichr library Rummagene kinases
Study: PMC3470785
Set type: gene sets mined from supplementary tables of open-access papers
Resource: https://rummagene.com/

Genes (35):
- ARL6IP6 (ARF like GTPase 6 interacting protein 6)
- ARPC3 (actin related protein 2/3 complex subunit 3)
- ATP5F1D (ATP synthase F1 subunit delta)
- CDH10 (cadherin 10)
- CEACAM21 (CEA cell adhesion molecule 21)
- CRYBA1 (crystallin beta A1)
- CSF3R (colony stimulating factor 3 receptor)
- CSNK1G1 (casein kinase 1 gamma 1)
- CUL3 (cullin 3)
- DEF6 (DEF6 guanine nucleotide exchange factor)
- DIO2 (iodothyronine deiodinase 2)
- DPYSL4 (dihydropyrimidinase like 4)
- EFCAB3 (EF-hand calcium binding domain 3)
- FPGS (folylpolyglutamate synthase)
- GPC3 (glypican 3)
- GRWD1 (glutamate rich WD repeat containing 1)
- KLF4 (KLF transcription factor 4)
- MED8 (mediator complex subunit 8)
- MRPS35 (mitochondrial ribosomal protein S35)
- PCBP4 (poly(rC) binding protein 4)
- PDIA5 (protein disulfide isomerase family A member 5)
- PIGT (phosphatidylinositol glycan anchor biosynthesis class T)
- RAPGEF1 (Rap guanine nucleotide exchange factor 1)
- RNASE11 (ribonuclease A family member 11 (inactive))
- SAP130 (Sin3A associated protein 130)
- SEC24D (SEC24 homolog D, COPII component)
- SFXN1 (sideroflexin 1)
- SMG1 (SMG1 nonsense mediated mRNA decay associated PI3K related kinase)
- THRA (thyroid hormone receptor alpha)
- TMEM17 (transmembrane protein 17)
- TMLHE (trimethyllysine hydroxylase, epsilon)
- TUBB6 (tubulin beta 6 class V)
- ZNF266 (zinc finger protein 266)
- ZNF561 (zinc finger protein 561)
- ZNF562 (zinc finger protein 562)
